microRNA set: DBIRD complex (GO:0044609)
Species: Mus musculus
Database: miEAA, GO Annotations indirect mature

microRNAs (9):
mmu-miR-1927, mmu-miR-329-3p, mmu-miR-362-3p, mmu-miR-466f-3p, mmu-miR-466q, mmu-miR-467f, mmu-miR-6418-3p, mmu-miR-669c-3p, mmu-miR-6934-3p
